DNA-dependent DNA replication
Homo sapiens, miEAA, miRPathDB GO Biological process mature

microRNAs (11):
hsa-miR-1-3p, hsa-miR-103a-3p, hsa-miR-107, hsa-miR-149-5p, hsa-miR-192-5p, hsa-miR-193b-3p, hsa-miR-215-5p, hsa-miR-34a-5p, hsa-miR-503-5p, hsa-miR-615-3p, hsa-miR-92a-1-5p
